# positive regulation of sequence-specific dna binding transcription factor activity

Organism: Homo sapiens
Source: Harmonizome dataset GO Biological Process Annotations 2015
Set type: biological process

Any process that activates or increases the frequency, rate or extent of activity of a transcription factor, any factor involved in the initiation or regulation of transcription. (Gene Ontology, GO_0051091)

Genes (214):
ANKRD42, IKBKG, WNT1, NEUROD2, IL4, RIPK3, NDP, RPS6KA4, TNFSF18, FZD1, RPS3, TAF12, UBC, PLPP3, ICAM1, NOD2, JUP, NKX2-2, PRDX3, TLR2, RBCK1, RPS6KA5, EP300, RNF31, TRIM62,
ITGB2, TRIM13, TRIM52, CLOCK, MID2, CFLAR, S100A9, TRIM14, DDR2, RIPK2, PRKCQ, TGFBR3, RHEBL1, ERC1, AIM2, KIT, NFKBIA, FZD4, PTEN, RPS27A, EPHA5, TRAF1, AKT1, NLRP3, ALK,
MTDH, CLU, NEUROD1, PPARG, CIB1, EDA2R, HDAC4, WNT5A, IL10, HDAC5, RGCC, TP53BP1, TSSK4, SPHK1, MALT1, CAPN3, PRKCB, TICAM1, PRKCH, CARD14, TLR4, ZIC2, TAB3, RIPK1, AGT,
SHH, ANXA3, ABRA, INS, CAMK1D, KRAS, CAMK2A, EDA, PYCARD, NKX6-1, RNF25, TRIM5, CRTC3, DVL2, HIPK2, UBE2I, LTF, NOD1, TNFSF11, ATF2, DDRGK1, FER, NEUROG1, CYTL1, TAB2,
CRTC2, TRIM38, LRP6, TRADD, FOXA1, TRIM26, TERF2IP, IL6, NGF, CAT, MBTPS2, NLRC4, ARID5B, CEBPG, NEUROG2, CRTC1, S100A8, ESR2, OPRD1, TLR3, MAVS, SRF, GREM1, WNT2, FOSL1,
TRIM27, SMARCB1, IL1B, BEX1, AGER, BCL10, KDM1A, IL5, TLR9, ADAM8, NFKB1, JAK2, IRAK1, STK36, UBE2N, NFKBIB, NPM1, SMO, TRAF5, VEGFA, WNT3A, PRKD2, HDAC2, GTF2A2, MTPN,
TGFB1, TRIM37, TCF3, IKBKB, PRKCI, LRP5, NFAM1, PSMA6, TRIM32, TRIM8, CHUK, TRIM21, TRAF6, BTK, PPRC1, IRAK3, RAB7B, ARHGEF2, S100A12, CD40, TRIM15, TAB1, UBB, PPARGC1A, TNF,
SMARCA4, JMY, EIF2AK2, RNF41, MYOCD, AMH, PLA2G1B, WNT10B, TRIM34, RELA, TRIM31, PRKD1, LRP8, NTRK1, PARK7, NEUROG3, MAP3K13, IRAK2, RIGI, TNFRSF11A, NHLH2, TRAF2, TRIM25, TIRAP, NODAL,
CARD11, ESR1, PRKCZ, NFKB2, TRIM22, UBA52, FZD2, AR, PIDD1, RELN, PINK1, MAP3K7, PPARGC1B, CTH

Link: http://amigo.geneontology.org/amigo/term/GO:0051091
